GOBP_POSITIVE_REGULATION_OF_GLUTAMATE_RECEPTOR_SIGNALING_PATHWAY
Homo sapiens, MSigDB 2026.2.Hs, GO biological process

positive regulation of glutamate receptor signaling pathway

Exact source: GO:1900451

Members (11):
- ADRB2 (adrenoceptor beta 2)
- FOLH1 (folate hydrolase 1)
- NECAB2 (N-terminal EF-hand calcium binding protein 2)
- EPHB2 (EPH receptor B2)
- NLGN3 (neuroligin 3)
- SHANK3 (SH3 and multiple ankyrin repeat domains 3)
- CCL2 (C-C motif chemokine ligand 2)
- FOLH1B (folate hydrolase 1B (pseudogene))
- IFNG (interferon gamma)
- PRNP (prion protein (Kanno blood group))
- CCR2 (C-C motif chemokine receptor 2)
